# Angioedema

Organism: Homo sapiens
Source: Enrichr library PhenGenI Association 2021
Set type: genes mapped to variants associated with a trait
Resource: https://www.ncbi.nlm.nih.gov/gap/phegeni

Genes (9):
ABI3BP, BANK1, CTBP2P4, DDX18P4, HLF, IFT43, PPP3CA-DT, RAD51B, RIMS1
